Organism: Homo sapiens
Source: Enrichr library Rare Diseases AutoRIF ARCHS4 Predictions
Set type: genes associated with a disease
Resource: https://amp.pharm.mssm.edu/geneshot/

Genes (200):
A1BG, ABCG8, ACAA2, ACSM5, ACY1, ADH1A, ADH4, ADI1, ADRM1, AFM, AGXT, AKR1C4, ALDH4A1, ANGPTL3, AP2S1, APOA5, APOC1, APOC2, APOF, APRT, ARG1, ASL, ATF5, ATP5MC1, ATP5PF,
ATP6V0B, AURKAIP1, BAAT, BAX, BCAP31, BHMT2, BLVRB, C3P1, C4BPA, C6, C8A, C8B, C9, CCDC137, CFHR2, CFHR3, CFHR4, CFHR5, CIAO2B, CLN6, COA4, COMTD1, COX14, COX4I1, COX6A1,
COX8A, CPB2, CYB5A, CYP2C8, CYP2C9, CYP2E1, CYP4A11, CYP4A22, CYP8B1, DCXR, DDT, DPYS, ECHS1, EIF3I, EIF3K, EMC6, ERP29, ETFA, F12, F9, FCN2, FMO3, FTCD, FTL, GCKR,
GLA, GLYAT, GLYCTK, GNMT, GPX1, GPX4, GYS2, HAO1, HINT2, HP, HPD, HPR, HPX, HSD17B10, HSD17B6, IFI30, ISOC2, ITIH1, ITIH4, LAMTOR4, LPA, LRG1, LSM3, LYPLA2, MASP2,
MAT1A, MBL2, MCRIP2, MDH2, MGST2, MICOS10, MIIP, MLX, MRPL11, MRPL12, MRPL14, MRPL17, MRPL20, MRPL21, MRPL24, MRPL27, MRPL28, MRPL41, MRPL47, MRPS15, MRPS16, MRPS17, MRPS24, MRPS34, MRPS7,
MSRB1, MTND4P20, NAXE, NDUFAB1, NDUFB10, NDUFB2, NDUFB9, NDUFS6, NHP2, NME1, NME2, NOP10, NPM3, NR1H3, ORM1, ORM2, OSGIN1, PAH, PARK7, PEPD, PHB1, PLG, PLGLB2, POLR2E, PON1,
POR, PPIF, PPP4C, PRDX1, PRELID1, PSMA5, PSMB2, PSMB6, PSMD8, PTGR1, PUS1, RAB5IF, REEP4, RP5-966M1.6, SDHB, SDS, SEC61B, SERPINA4, SERPINC1, SF3B5, SHMT1, SLC15A3, SLC22A1, SLC25A1, SLC25A10,
SLC27A5, SLC38A4, SLIRP, SRA1, SSNA1, TDO2, TFR2, TIMM13, TMEM161A, TMEM208, TOMM22, TOMM5, TRAP1, TXN, TXNDC17, TYMP, TYROBP, UBE2L3, UGT1A3, UGT1A4, UQCC2, UQCC3, UQCC5, UQCRQ, UROC1

Gene list: Cardioencephalomyopathy
